# ZBTB20 (zinc finger and BTB domain containing 20)

Organism: Homo sapiens
Source: ChEA3 tissue library, prostate
Content: genes co-expressed with the factor in samples of this tissue

Co-expressed genes (300):
ARID1B, LPP, TSHZ2, RORA, CFLAR, N4BP2L2, PHC3, ATXN1, MBD5, REV3L, NKTR, NHSL2, TCF4, CARINH, HOOK3, TNRC6B, ABI2, INO80D, GK5, PREX2, ZNF814, SORBS2, DDX17, MYO9A, POU5F2,
LRRTM2, UTRN, MPDZ, SHPRH, PAPPA, PLA2R1, FARP1, SMAD2, SYNPO2, HLA-DQA1, NPIPB4, PPP1R12B, ITGA1, RGPD5, CSPG4P12, BLTP1, PLEKHA5, BAZ2B, NOTCH2NLA, TVP23C, PBX1, SMG1, MDM4, ATXN3, RBM47,
CC2D2A, WDR27, SYNE1, RUFY3, LRCH3, DIP2C-AS1, SPDYE16, ANKRD36, RP11-124L9.2, GOLGA2P5, TET2, RUNX1T1, GPM6B, MAGI2, CD302, ZNF562, ZNF483, DMD, ERVW-1, NOPCHAP1, ZNF493, ARL17B, ZNF587B, CCDC125, MPV17L,
LRRC37A3, ENOSF1, POLR2J3, INTS6, LRRN3, SECISBP2, ZNF333, TIGD1, DPY19L3, DDX3P1, NFIB, RP11-188C12.2, ABCA8, MED28, FAM241A, PDE5A, GTF2IRD2, REL, LDLRAD4, ABCA6, B4GALNT2, GCC2, ABCA5, SMG1P1, ZNF704,
PIEZO2, MACF1, RP11-9J18.1, ZMAT1, AC073333.1, LRP2BP, CHD9, AC009060.1, FBXL20, ZNF224, FGF13, RP11-274B21.1, AHI1, UBN2, PSMG4, ACOT11, GPRASP1, BNC2, ZEB2, ZNF587, TXLNGY, PNISR, CARD8, AOPEP, ZNF280D,
PARD3B, USP34, RBMS3, SYTL4, EFCAB13, WTIP, CATSPER2, SMAD4, PGR, EFHC1, MAPK10, MEIS1, SETBP1, ZNF506, ICA1L, ZFP14, AL136097.1, UNC5C, AFF1, AGO3, CPED1, ALG13, ALPK1, SMG1P3, MRTFB,
APOL4, AC092881.1, RP11-437B10.1, ZNF875, GPATCH2L, THADA, ZNF841, PCSK7, COL4A3, ZNF233, SLC8A1, SCN7A, ZNF445, AAK1, SPATA31G1, TTC3, ZNF292, CPLANE1, HHIP, AKR1B15, STARD9, LHFPL5, TAS2R30, ARMCX4, TACC1,
NPHP3, MLYCD, TRIM38, RASGEF1B, PARP8, FRK, HELB, KIAA0825, MTMR10, KLF8, ZNF37BP, SLC25A27, ELK4, VPS13C, TNS1, ANKRD44, KLRD1, CDKL5, GOLGA8N, SMARCA2, PHACTR2, TAB3, ZNF891, TCAF2, STAG3,
UBAP1L, RPAP2, KANSL1L, CLN5, DDHD1, NEDD4, RGPD6, CFAP44, FRMD4A, ZNF26, ZKSCAN1, COL4A4, SMG1P7, ARHGEF38, CA5B, ABCA9, FSIP2, TRIM56, GRK3, ZNF532, RIC3, SLC22A5, AP000347.2, GOLGB1, TEX9,
BCAS3, CENPC, AC024560.3, ZNF354B, ATF7IP, ANKLE1, CEP68, ZNF417, OGT, CNKSR3, FAM47E, NHLRC2, TBCK, FAM221A, ZNF662, ATM, ASPA, BBIP1, UNC80, ADAM32, ATXN7, L3MBTL1, KANSL1, SORBS1, AKAP19,
CHST12, NSUN7, PARP11, PFN1P2, MACROD2, GPRIN3, PHYKPL, ASH1L, SPATA6L, UTY, ZNF33A, CCDC122, BMP2KL, IGF1, CYB5R4, CREBRF, RP11-226E21.4, C2CD3, USF3, SHROOM4, ZNF331, CRISPLD2, ZNF37A, KYNU, INTU,
RP11-33B1.1, OPHN1, XAF1, MAML2, ETF1P2, CPNE4, RP11-10O17.1, MTRFR, RP11-1023L17.1, KMT2A, PRDM5, CLMN, RREB1, FAT4, CACNB2, ZNF577, ATP9B, AP000769.1, NFIA, PDE6A, SPDYE5, ELF2, MYORG, EXOSC6, SLF2
